Organism: Homo sapiens
Source: Enrichr library lncHUB lncRNA Co-Expression
Set type: genes whose expression correlates most with the named gene across public RNA-seq samples
Resource: https://amp.pharm.mssm.edu/lnchub/

Genes (100):
OR13H1, SYNC, MSANTD3, PBOV1, ITGA11, OCLM, DSPP, TAS2R46, MMP14, GXYLT2, COL16A1, BMP1, CD99, MMP2, COL6A2, SPHK1, GPR82, ZNF124, TAS2R19, C1QTNF2, PTPDC1, ROR2, SNAI2, FSTL1, ATP6AP1L,
VMP1, SPATA31G1, ADAM12, SERPINH1, LOXL2, LDHAL6B, ADAM20, METRNL, FAP, CERCAM, TAS2R30, SPDYE5, RTL3, GPX8, ADAM33, TIMP1, ANKRD36B, PLEKHO1, OLFML2B, TSHZ3, P3H3, P3H1, TWIST2, POU5F2, HIC1,
CDH11, FKBP7, RAB3IL1, MRC2, TAS2R3, COL6A3, LYSMD4, COL6A1, COL12A1, CLMP, FOLR2, COL5A1, CDR1, LGALS1, GPR52, VASH2, MXRA5, GAS1, LOXL1, RCN3, CD248, ARHGAP10, MXRA8, CMTM3, PCOLCE,
DYNLT2, NOTCH2NLA, FHL3, PLXDC1, ADAMTS14, GLT8D2, SUMO4, PRRX1, ADAMTS2, TWIST1, COL5A2, TAS2R4, CPXM1, PDLIM7, TAS2R50, RUNX2, CCN4, OR2D2, TAS2R31, GCNT7, PRSS48, RBMS1, TAS2R13, ADPRHL1, ADAM19

Gene list: COL5A1-AS1
